Set: periodontal disease
Species: Homo sapiens
Database: Harmonizome dataset GWASdb SNP-Disease Associations
Link: http://jjwanglab.org/gwasdb/gwasdb2/gwasdb2/go_trait/DOID:3388
Set type: disease
Association: gene-disease associations by manual GWAS curation
Measurement: genetic association by data aggregation from genome-wide association and other genetic association studies

Genes (51):
- GLT6D1 (glycosyltransferase 6 domain containing 1)
- ADGRE1 (adhesion G protein-coupled receptor E1)
- NKAIN2 (sodium/potassium transporting ATPase interacting 2)
- BIRC5 (baculoviral IAP repeat containing 5)
- TENM2 (teneurin transmembrane protein 2)
- WDR73 (WD repeat domain 73)
- TIMP2 (TIMP metallopeptidase inhibitor 2)
- THSD4 (thrombospondin type 1 domain containing 4)
- LBP (lipopolysaccharide binding protein)
- FBXO38 (F-box protein 38)
- OTOF (otoferlin)
- IGF2R (insulin like growth factor 2 receptor)
- ROBO2 (roundabout guidance receptor 2)
- CSMD1 (CUB and Sushi multiple domains 1)
- ACTN2 (actinin alpha 2)
- UHRF2 (ubiquitin like with PHD and ring finger domains 2)
- ERC2 (ELKS/RAB6-interacting/CAST family member 2)
- ST20 (suppressor of tumorigenicity 20)
- GRID1 (glutamate ionotropic receptor delta type subunit 1)
- TBC1D1 (TBC1 domain family member 1)
- ROCK1P1 (Rho associated coiled-coil containing protein kinase 1 pseudogene 1)
- ACTN1 (actinin alpha 1)
- ETNK2 (ethanolamine kinase 2)
- ERGIC1 (endoplasmic reticulum-golgi intermediate compartment 1)
- SCN2A (sodium voltage-gated channel alpha subunit 2)
- LRP1B (LDL receptor related protein 1B)
- ZNF579 (zinc finger protein 579)
- TGIF1 (TGFB induced factor homeobox 1)
- RBFOX1 (RNA binding fox-1 homolog 1)
- CAMTA1 (calmodulin binding transcription activator 1)
- PSMA8 (proteasome 20S subunit alpha 8)
- KCNJ16 (potassium inwardly rectifying channel subfamily J member 16)
- CCDC13 (coiled-coil domain containing 13)
- NLGN1 (neuroligin 1)
- KDM4B (lysine demethylase 4B)
- HYCC1 (hyccin PI4KA lipid kinase complex subunit 1)
- NPAP1 (nuclear pore associated protein 1)
- GRIK1 (glutamate ionotropic receptor kainate type subunit 1)
- ABCA1 (ATP binding cassette subfamily A member 1)
- NKAIN3 (sodium/potassium transporting ATPase interacting 3)
- GPN1 (GPN-loop GTPase 1)
- IQSEC1 (IQ motif and Sec7 domain ArfGEF 1)
- FOXA1 (forkhead box A1)
- HLA-DOA (major histocompatibility complex, class II, DO alpha)
- HS6ST2 (heparan sulfate 6-O-sulfotransferase 2)
- PTPRT (protein tyrosine phosphatase receptor type T)
- SMURF2 (SMAD specific E3 ubiquitin protein ligase 2)
- FAM135B (family with sequence similarity 135 member B)
- ITGA8 (integrin subunit alpha 8)
- CDH13 (cadherin 13)
- STARD8 (StAR related lipid transfer domain containing 8)
